Organism: Aspergillus nidulans FGSC A4
Source: Gene Ontology annotations
Aspect: molecular function
Evidence codes: IBA biological aspect of ancestor; IEA electronic annotation

Genes annotated directly (1):
- glr1: enables, IBA; IEA

GO term: glutathione-disulfide reductase (NADPH) activity
Catalysis of the reaction: 2 glutathione + NADP+ = glutathione disulfide + NADPH + H+.
Identifier: GO:0004362
Synonyms: glutathione reductase activity; glutathione-disulfide reductase (NADP) activity; glutathione-disulfide reductase activity; glutathione-disulphide reductase activity
Parent terms: is a glutathione disulfide oxidoreductase activity; is a antioxidant activity; is a oxidoreductase activity, acting on a sulfur group of donors, NAD(P) as acceptor
